Organism: Mus musculus
Source: Alliance of Genome Resources disease annotations
Evidence codes: IEA electronic annotation

Associated genes (6):
- Gstm1 (glutathione S-transferase, mu 1): implicated via orthology, IEA based on GSTM1 (Hsa)
- Gstm3 (glutathione S-transferase, mu 3): implicated via orthology, IEA based on GSTM1 (Hsa)
- Gstm6 (glutathione S-transferase, mu 6): implicated via orthology, IEA based on GSTM1 (Hsa)
- Gstm2 (glutathione S-transferase, mu 2): implicated via orthology, IEA based on GSTM1 (Hsa)
- Map2k1 (mitogen-activated protein kinase kinase 1): implicated via orthology, IEA based on MAP2K1 (Hsa)
- Map2k2 (mitogen-activated protein kinase kinase 2): implicated via orthology, IEA based on MAP2K2 (Hsa)

Disease: small intestine adenocarcinoma
A small intestine carcinoma that derives from epithelial cells of glandular origin.
Identifier: DOID:4906
Synonyms: small intestinal adenocarcinoma
Parent terms: is a adenocarcinoma; is a small intestine carcinoma
